Organism: Homo sapiens
Source: miEAA, NPInter mature

microRNAs (92):
hsa-miR-10a-3p, hsa-miR-1207-3p, hsa-miR-1267, hsa-miR-1278, hsa-miR-1283, hsa-miR-1284, hsa-miR-1293, hsa-miR-130a-3p, hsa-miR-130b-3p, hsa-miR-137-3p, hsa-miR-138-2-3p, hsa-miR-141-3p, hsa-miR-142-3p, hsa-miR-1468-5p, hsa-miR-148a-3p, hsa-miR-148b-3p, hsa-miR-152-3p, hsa-miR-16-1-3p, hsa-miR-185-3p, hsa-miR-186-3p, hsa-miR-19a-3p, hsa-miR-19b-1-5p, hsa-miR-19b-2-5p, hsa-miR-200a-3p, hsa-miR-202-3p,
hsa-miR-203a-3p, hsa-miR-2113, hsa-miR-2114-3p, hsa-miR-214-3p, hsa-miR-218-1-3p, hsa-miR-224-3p, hsa-miR-25-3p, hsa-miR-2861, hsa-miR-29a-3p, hsa-miR-300, hsa-miR-301a-3p, hsa-miR-301b-3p, hsa-miR-30b-3p, hsa-miR-3132, hsa-miR-3153, hsa-miR-3163, hsa-miR-3189-3p, hsa-miR-32-3p, hsa-miR-3201, hsa-miR-324-3p, hsa-miR-331-3p, hsa-miR-335-3p, hsa-miR-339-3p, hsa-miR-340-5p, hsa-miR-34a-3p,
hsa-miR-34b-3p, hsa-miR-34c-3p, hsa-miR-363-3p, hsa-miR-367-3p, hsa-miR-370-3p, hsa-miR-377-3p, hsa-miR-381-3p, hsa-miR-409-5p, hsa-miR-411-3p, hsa-miR-412-3p, hsa-miR-4267, hsa-miR-4274, hsa-miR-4289, hsa-miR-4295, hsa-miR-4306, hsa-miR-449a, hsa-miR-449b-3p, hsa-miR-449c-3p, hsa-miR-454-3p, hsa-miR-485-3p, hsa-miR-500a-3p, hsa-miR-502-3p, hsa-miR-505-3p, hsa-miR-513a-3p, hsa-miR-520d-3p,
hsa-miR-522-3p, hsa-miR-524-3p, hsa-miR-545-3p, hsa-miR-5590-3p, hsa-miR-570-3p, hsa-miR-582-3p, hsa-miR-603, hsa-miR-623, hsa-miR-645, hsa-miR-668-3p, hsa-miR-7-1-3p, hsa-miR-7-2-3p, hsa-miR-744-3p, hsa-miR-92a-1-5p, hsa-miR-92b-3p, hsa-miR-93-3p, hsa-miR-942-5p

microRNA set: CCAR1
